Organism: Homo sapiens
Source: DisGeNET, all sources
Class: Sign or Symptom

Score below 0.1, mostly text-mined (8):
- BDNF (brain derived neurotrophic factor)
- DUSP1 (dual specificity phosphatase 1)
- GRIA1 (glutamate ionotropic receptor AMPA type subunit 1)
- PIK3CA (phosphatidylinositol-4,5-bisphosphate 3-kinase catalytic subunit alpha)
- PIK3CB (phosphatidylinositol-4,5-bisphosphate 3-kinase catalytic subunit beta)
- PIK3CD (phosphatidylinositol-4,5-bisphosphate 3-kinase catalytic subunit delta)
- PIK3CG (phosphatidylinositol-4,5-bisphosphate 3-kinase catalytic subunit gamma)
- PTPN11 (protein tyrosine phosphatase non-receptor type 11)

Disease: Incisional pain
UMLS: C1717947
